ZNF773 (zinc finger protein 773)
Homo sapiens, ChEA3 tissue library, muscle

Content: genes co-expressed with the factor in samples of this tissue

Co-expressed genes (300):
HLA-L, ZNF780A, ZNF37A, ZNF470, TPH2, CA5B, CCDC148, CLN5, CECR7, TEX9, DDHD1, RP11-646I6.3, EFHC1, ZNF717, SFT2D2, ERVW-1, WHAMMP3, IGFL4, ZNF562, SULT1C5P, CCDC30, SRD5A1, PGBD2, TPTE2P2, ZNF471,
RPAP2, LCLAT1, GLB1L3, NOPCHAP1, SLC35F4, ADAM32, INTU, AL023806.1, CTD-2311M21.2, FCRL5, PUS7L, B4GALNT2, RP11-124L9.2, NPAP1, FBXO15, ALPK1, RP11-308D16.2, WTIP, HSD17B2, FBXO24, CFAP69, MTRFR, C4BPB, ZNF480, CCDC144A,
ZNF765, GOLGA2P11, SCG3, EFCAB3, ZNF37BP, SLC14A2, CYB5R4, C12orf76, PRDM7, FRK, ACSM2A, RP11-226E21.4, FAM47E, NXNL2, SSTR2, CFAP92, FAM228B, CDKL5, CCDC169, PDE6A, ALG11, OLA1P3, CCDC125, TBC1D32, RP11-536C10.3,
IQCF3, CCDC122, SLC27A5, ZNF519, UTS2B, RILPL2, KYNU, KIAA2012, DELEC1, SLFN12L, ZNF788P, AC008072.1, ZNF426, C12orf60, GSTO2, TRAPPC3L, RAD51D, RP11-307A17.2, CHP2, GALR1, REDIC1, RDH16, ADGRF1, KLRD1, ZNF670-ZNF695,
DPY19L2P2, WHAMMP2, RP11-74M13.4, LINC00680, SPATA6L, ODF2L, ZNF493, ATP9B, SPEF2, PLEKHD1, ZNF347, ABHD12B, CYP3A5, RP11-10O17.1, POU5F2, POTEC, CCDC171, NIBAN3, CHRM5, HELB, UNC80, FSIP2, ZNF200, RP11-455G16.1, KIAA1328,
SCN1A, CCDC144BP, RP11-169L17.3, FAM241A, IYD, CTD-2554C21.2, TIGD1, ATXN3, PATE4, STK33, FOXL2NB, TCAF2, ZNF224, SLC22A25, PDZD9, WDPCP, SULT1B1, SCD5, ZSCAN30, CLLU1, CYP46A1, SPTLC3, SIGLEC8, SZT2, CEP43,
ZNF225, MIPOL1, ZNF571, FAM120C, ANXA13, ZDHHC15, ASTN2, HLA-DQA1, ZNF891, ASB3, ADH4, RP11-726G1.1, IKZF3, OR7D2, GVQW1, RP11-749H20.3, TMEM212, KPNA5, C2orf81, PCDHA4, KIR3DX1, ACSBG1, EFCAB6, THUMPD1, FAM221A,
TTC34, TMEM236, APOL4, C8orf34, ANKLE1, FAM227A, GOLGA2P5, ANKRD36BP2, CPN2, SUCLG2P4, ZC3H11D, ZKSCAN3, XRCC2, SIGLEC10, CHST12, TESPA1, RGSL1, AKR1B15, BLOC1S6, TMC2, CRYBB2P1, PDE12, DYNAP, MTO1, ANKRD20A3P,
KIF6, TCTN1, MAB21L3, RASEF, SHC4, ZNF793, INO80C, SMAD2, SLC44A3-AS1, BX004987.1, DCDC1, PTPRVP, CHMP1B2P, ZNF26, CSMD3, ZNF19, TMEM45A, B3GAT1, MAGI2, PLA2G4D, ZNF585B, MMS22L, SHISA9, TBC1D8B, NME7,
ORC4, FTO, LILRA2, PARP15, ITK, OPHN1, HTN1, CYB5R5, LRRK1, EFCAB12, MOBP, TPK1, EYS, TUNAR, ADAMTSL3, DNAH7, GOLGA8R, SERPINA10, LILRB4, EPPIN, CFAP54, GCSAML, NPFFR1, POU2AF1, FRRS1L,
CNGB3, KCNMB3, SLC19A4P, FMO5, USP33, AP000705.8, RP11-386I23.1, RP11-9J18.1, RP11-44F14.1, NAPG, MTAP, OR11A1, PRDM5, RP11-47I22.4, NAALADL2, AP002962.1, OPRM1, HYKK, SLC6A20, KCNV1, RP11-153M7.3, SLC35E3, SCIN, PACRGL, SLC35A3,
RP11-444E17.6, TEX35, DISP2, FAM135B, CA5A, DNM1P46, LRRC57, FAM9B, MORC4, CYSLTR1, MCF2L2, RP11-241F15.3, ZNF506, AC007040.11, ACBD7, ARHGAP15, TSPAN10, ZNF621, CAPS2, RP11-111M22.2, HTRA4, ANKEF1, RSU1P2, SLC26A8, RP11-515E23.1
